# abnormal cerebral cortex lamination

Organism: Rattus norvegicus
Source: Rat Genome Database, Mammalian Phenotype annotations

any anomaly in the pattern of the layers of the cerebral cortex

Genes whose perturbation gives this phenotype (1):
- Eml1 (EMAP like 1): PMID:9236234

Identifier: MP:0000790
Synonyms: abnormal cerebral cortex laminar structure; abnormal cerebral cortex stratification; abnormal stratification in cerebral cortex; abnormal stratification in neocortex
Parent terms: is a abnormal cerebral cortex layer morphology
